Organism: Homo sapiens
Source: Enrichr library Rummagene signatures
Set type: gene sets mined from supplementary tables of open-access papers
Resource: https://rummagene.com/

Labelled down (35):
ABTB2 AFF1 APBB2 ARHGDIA BBX CCL19 CCNG2 CD47 CHAC1 CLEC4E CSF3 DUSP2 EIF2B1 EZH1 GJA1 HBEGF ID1 ITGB1 LPAR1 LRP2BP MAPK8IP1 MTSS1 NFE2 PML PON1
PTPN11 RAB33A RGS3 SCN11A SFTPC SRC SST TLR1 TLR7 ZFP36L2

Gene set: PMC7889351-6664453.f1.docx-0-Down-regulated Genes N 39 2 83
Study: PMC7889351
